ZNF398 (zinc finger protein 398)
Homo sapiens, ChEA3, ARCHS4 co-expression library

Content: the 300 genes whose expression follows the factor's most closely across public RNA-seq samples

Co-expressed genes (300):
SEPHS1, DNMT3B, TRIM71, VRTN, LIN28A, ZSCAN10, PHC1, RCC2, CECR2, MDN1, PODXL, CDC25A, SALL2, JARID2, LRRK1, USP44, C13orf42, USP9X, NSD1, SMARCC1, HHLA1, IGF2BP1, NUP205, POU5F1, TENT5B,
L1TD1, QSER1, HNRNPAB, SEMA6A, TERF1, CLDN6, NLN, SERBP1, FOXD3, CYP2S1, ABHD12B, GPC4, LARP1, PHC1P1, CRIPTO, APELA, ZIC5, FZD7, RBPMS2, RPS15AP38, IGF2BP3, TRIM28, NUFIP2, DPPA4, NUP153,
CHAF1A, PRDM14, TCF20, KDM1A, LMNB1, LOC102724560, SLC7A3, CD24, NACC1, HNRNPU, TICRR, GPR176, KPNB1, G3BP1, CNMD, SFPQ, IPO5, ILF3, RBM12, ZFP42, CNOT1, EPHA1, PARP1, ARID3B, ZNF48,
SLC16A1, POLR3G, JADE1, PSIP1, EP300, XPO1, CHD4, PRKDC, URB2, HUWE1, RCOR2, SP1, CBX2, VASH2, PRR14L, HASPIN, DHX9, HCFC1, ANAPC1, HNRNPL, GTF3C4, CHD8, EIF4B, DAZAP1, RRP1B,
BPTF, PAICS, ZBTB39, ECPAS, EIF3A, NANOG, N4BP3, USO1, GCN1, MSH6, SSRP1, AASS, DPYSL3, MED14, ACACA, GATAD2A, MSH2, NLGN4X, EEF2, KDM4A, NOLC1, IPO7, NFE2L3, PFAS, HNRNPD,
ANOS1, LRRN1, HEATR1, MEX3C, PRR12, DESI2, ZNF589, SRSF1, ELOCP4, TRIM60P10Y, IGHD1-1, IGHD1-14, IGHD1-20, IGHD1-26, IGHD1-7, IGHD1OR15-1A, IGHD1OR15-1B, IGHD2-21, IGHD4-11, IGHD4-17, IGHD4-23, IGHD4-4, IGHD4OR15-4A, IGHD4OR15-4B, IGHD5-12,
IGHD5-18, IGHD5-24, IGHD5-5, IGHD5OR15-5A, IGHD5OR15-5B, IGHD6-13, IGHD6-19, IGHD6-25, IGHD6-6, IGHD7-27, IGHVIII-22-2, TRBD1, TRDD1, TRDD2, TRDD3, NMTRS-TGA3-1, KRTAP5-14P, UBE4B, IGHD3OR15-3A, IGHD3OR15-3B, ELOCP13, TSPY21P, SART3, YWHAEP2, TSPY16P,
MTND3P3, ELOCP9, PRPF8, PAWR, BUB1B, RBM15, LIN28B, MTOR, DIDO1, IGHD2OR15-2A, IGHD2OR15-2B, SINHCAF, TEAD2, UBR5, CAD, LARS1, DDX21, HIRA, POLR1A, SMARCD1, UBR4, BCOR, SMARCA4, CSE1L, CDY8P,
DLG3, SALL4, HMGA1, LRPPRC, TRRAP, ADNP2, INCENP, NUCKS1, NASP, ZNF101P1, HES3, SF3B3, PATZ1, GTF3C1, G3BP2, RRAS2, MID1IP1, MTND3P20, KIF26A, FEM1B, UBTF, LMNB2, ICE1, MCM3, USP7,
SPEN, LSM14B, STK35, SUPT16H, ROR1, JPT2, CBX1, PDCD11, ENTR1, PRRC2CP1, CHML, YBX1, UNC119B, BEND4, CDK12, MYBBP1A, ELOCP10, ELOCP34, E2F3, SOX12, ACVR2B, GTF2I, IGKV2D-36, TCOF1, LIG3,
RNF169, KHDRBS1, RAC3, PPRC1, ZNF777, TMPO, SETD5, XRCC5, BEND3, KLHDC7A, BRWD3, SF3A1, CTBP2, ZNF629, TTLL12, ICMT, CAMSAP1, FBXL19, PRPF19, ZNF281, PRRC2C, AP3D1, NKX1-2, MYH10, UBQLN1,
ESRP1, SBK1, WDHD1, FRAT2, SLC7A1, WDR82, ADD2, KDM2B, BRK1P2, NCAPG2, ZIC3, USP9YP24, ARFGEF1, DSCC1, SMCR8, EIF4EBP2, ANP32A, STRBP, HELLS, PRRC2A, ZCCHC3, ARID1A, CRIPTOP1, POU2F1, ANKRD18CP
